dibenzothiophene
Homo sapiens, DSigDB

Evidence: text mining of abstracts

Genes named with it (2):
- DNER (delta/notch like EGF repeat containing): PMID 21157590, 23022413, 23023479, 20839886, 24632365
- PAH (phenylalanine hydroxylase): PMID 22466400, 23668471, 20676606, 22361858, 23656968, 22165027
